roniciclib
Homo sapiens, Probes & Drugs

Targets (9):
- CDK4 (cyclin dependent kinase 4): biochemical pActivity 7.96
- CDK1 (cyclin dependent kinase 1): inhibitor; biochemical pActivity 8.15
- CCNB1 (cyclin B1): cellular pActivity 8.15
- CCNT1 (cyclin T1): biochemical pActivity 8.3
- CDK2 (cyclin dependent kinase 2): inhibitor; biochemical pActivity 8.05
- CCNE1 (cyclin E1): cellular pActivity 8.05
- CCND1 (cyclin D1): biochemical pActivity 7.96
- KDR (kinase insert domain receptor): cellular pActivity 6.79
- CDK9 (cyclin dependent kinase 9): biochemical pActivity 8.3
